Organism: Caenorhabditis elegans
Source: Alliance of Genome Resources disease annotations
Evidence codes: IEA electronic annotation

Associated genes (4):
- tnt-4 (Troponin T, skeletal muscle): implicated via orthology, IEA based on TNNT1 (Hsa)
- mup-2 (Troponin T): implicated via orthology, IEA based on TNNT1 (Hsa)
- tnt-3 (TropoNin T;Troponin T): implicated via orthology, IEA based on TNNT1 (Hsa)
- tnt-2 (Troponin T): implicated via orthology, IEA based on TNNT1 (Hsa)

Disease: nemaline myopathy 5B
A nemaline myopathy that has material basis in autosomal recessive inheritance of a homozygous or compound heterozygous mutation in the TNNT1 gene on chromosome 19q13, with childhood onset.
Identifier: DOID:0081374
Synonyms: NEM5B; NEMALINE MYOPATHY 5B, AUTOSOMAL RECESSIVE, CHILDHOOD-ONSET
Parent terms: is a autosomal recessive disease; is a nemaline myopathy 5
